1st branchial arch mesenchyme
Mus musculus, Alliance of Genome Resources curated wild-type expression

Identifier: EMAPA:16128
Parent terms: is a branchial arch mesenchyme; part of 1st branchial arch
Child terms with annotated genes: 1st branchial arch mesenchyme derived from neural crest (47); 1st branchial arch mesenchyme derived from head mesoderm (16); 1st branchial arch mandibular component mesenchyme (108); 1st branchial arch maxillary component mesenchyme (40)
Aspect: anatomical structure

Genes expressed here (98):
- Alx4 (aristaless-like homeobox 4): (TS17, RNA in situ) PMID:9426253; (TS16, RNA in situ) PMID:9426253
- Arhgap31 (Rho GTPase activating protein 31): (TS17, RNA in situ) PMID:21565291
- Barx1 (BarH-like homeobox 1): (TS15, RNA in situ) PMID:9541203; (TS15, RNA in situ) PMID:19389368; 1 more
- Bcl11b (B cell leukemia/lymphoma 11B): (TS17, immunohistochemistry) PMID:19251658
- Bmp4 (bone morphogenetic protein 4): (TS17, RNA in situ) PMID:15680353
- Bmpr2 (bone morphogenetic protein receptor type 2): (TS15, immunohistochemistry) PMID:12117821
- Cdh11 (cadherin 11): (TS15, RNA in situ) PMID:7750649
- Crabp1 (cellular retinoic acid binding protein I): (TS15, RNA in situ) PMID:10625532
- Crebbp (CREB binding protein): (TS13, RNA in situ) PMID:19598128
- Cxcl12 (C-X-C motif chemokine ligand 12): (TS17, RNA in situ) PMID:16166380
- Cyp26a1 (cytochrome P450, family 26, subfamily a, polypeptide 1): (TS16, RNA in situ) PMID:11520679
- Cyp26c1 (cytochrome P450, family 26, subfamily c, polypeptide 1): (TS15, RNA in situ) PMID:17047027
- Dach1 (dachshund family transcription factor 1): (TS12, RNA in situ) PMID:9915577
- Dkk1 (dickkopf WNT signaling pathway inhibitor 1): (TS15, RNA in situ) PMID:10495270
- Dkk2 (dickkopf WNT signaling pathway inhibitor 2): (TS17, RNA in situ) PMID:10495270
- Dlx1 (distal-less homeobox 1): (TS17, RNA in situ) PMID:11180832
- Dlx2 (distal-less homeobox 2): (TS15, RNA in situ) PMID:9541203; (TS15, RNA in situ) PMID:12223417; 7 more
- Dlx3 (distal-less homeobox 3): (TS17, RNA in situ) PMID:11180832
- Dlx4 (distal-less homeobox 4): (TS17, RNA in situ) PMID:11180832
- Dlx5 (distal-less homeobox 5): (TS14, RNA in situ) PMID:10433912; (TS17, RNA in situ) PMID:10075846; 3 more
- Dlx6 (distal-less homeobox 6): (TS17, RNA in situ) PMID:11180832
- Dusp6 (dual specificity phosphatase 6): (TS17, RNA in situ) PMID:11960712
- Ece1 (endothelin converting enzyme 1): (TS17, RNA in situ) PMID:9649553
- Edn1 (endothelin 1): (TS15, RNA in situ) PMID:8575440; (TS14, RNA in situ) PMID:8824799
- Ednra (endothelin receptor type A): (TS15, RNA in situ) PMID:9449664; (TS17, RNA in situ) PMID:9649553
- Ephb3 (Eph receptor B3): (TS16, RNA in situ) PMID:7947319
- Etv5 (ets variant 5): (TS14, RNA in situ) PMID:24650709
- Fgf10 (fibroblast growth factor 10): (TS17, RNA in situ) PMID:24167707
- Fgfrl1 (fibroblast growth factor receptor-like 1): (TS17, RNA in situ) PMID:19383940
- Frzb (frizzled-related protein): (TS17, RNA in situ) PMID:9671940
- Fzd2 (frizzled class receptor 2): (TS16, RNA in situ) PMID:11303904
- Gata3 (GATA binding protein 3): (TS16, RNA in situ) PMID:10631184
- Gata4 (GATA binding protein 4): (TS16, RNA in situ) PMID:8045339
- Gbx2 (gastrulation brain homeobox 2): (TS13, RNA in situ) PMID:8601031
- Gsc (goosecoid homeobox): (TS17, RNA in situ) PMID:7903601; (TS15, RNA in situ) PMID:24650709
- Hand2 (heart and neural crest derivatives expressed 2): (TS15, RNA in situ) PMID:12729557; (TS17, RNA in situ) PMID:12729557; 1 more
- Hgf (hepatocyte growth factor): (TS15, RNA in situ) PMID:8631159
- Htr2a (5-hydroxytryptamine (serotonin) receptor 2A): (TS13, immunohistochemistry) PMID:10978843
- Htr2b (5-hydroxytryptamine (serotonin) receptor 2B): (TS13, immunohistochemistry) PMID:10978843
- Htr2c (5-hydroxytryptamine (serotonin) receptor 2C): (TS16, immunohistochemistry) PMID:10978843
- Il17rd (interleukin 17 receptor D): (TS16, RNA in situ) PMID:11960706
- Isl1 (ISL1 transcription factor, LIM/homeodomain): (TS15, knock-in reporter) PMID:23906961
- Larp1 (La ribonucleoprotein 1, translational regulator): (TS17, RNA in situ) PMID:10878606
- Lbx1 (ladybird homeobox 1): (TS17, knock-in reporter) PMID:10603359; (TS15, knock-in reporter) PMID:10603359
- Lhx8 (LIM homeobox protein 8): (TS15, RNA in situ) PMID:24650709; (TS17, RNA in situ) PMID:9570771
- Magel2 (MAGE family member L2): (TS17, RNA in situ) PMID:27436578
- Msx1 (msh homeobox 1): (TS17, RNA in situ) PMID:32457899; (TS13, RNA in situ) PMID:9111364; 2 more
- Msx2 (msh homeobox 2): (TS15, RNA in situ) PMID:9541203; (TS13, RNA in situ) PMID:9111364; 1 more
- Myf5 (myogenic factor 5): (TS15, RNA in situ) PMID:15385444
- Myod1 (myogenic differentiation 1): (TS17, RNA in situ) PMID:15385444; (TS15, RNA in situ) PMID:15385444
- Nav2 (neuron navigator 2): (TS13, RNA in situ) PMID:15158073
- Nbl1 (NBL1, DAN family BMP antagonist): (TS17, RNA in situ) PMID:9831647
- Nkx3-2 (NK3 homeobox 2): (TS17, RNA in situ) PMID:25902370
- Nog (noggin): (TS13, knock-in reporter) PMID:11784076
- Nrp2 (neuropilin 2): (TS15, RNA in situ) PMID:17443771
- Osr2 (odd-skipped related 2): (TS16, RNA in situ) PMID:11520675
- Pbx3 (pre B cell leukemia homeobox 3): (TS17, RNA in situ) PMID:16434237
- Pcdh19 (protocadherin 19): (TS17, RNA in situ) PMID:16682261
- Pitrm1 (pitrilysin metallepetidase 1): (TS15, RNA in situ) PMID:19877269
- Pitx2 (paired-like homeodomain transcription factor 2): (TS15, knock-in reporter) PMID:17166778; (TS17, knock-in reporter) PMID:17384148; 3 more
- Pkd1 (polycystin 1, transient receptor potential channel interacting): (TS17, RNA in situ) PMID:10213389
- Postn (periostin, osteoblast specific factor): (TS17, RNA in situ) PMID:15042709
- Pou4f1 (POU domain, class 4, transcription factor 1): (TS17, immunohistochemistry) PMID:8645597; (TS15, immunohistochemistry) PMID:8645597
- Prdm16 (PR domain containing 16): (TS15, RNA in situ) PMID:19853285
- Prox1 (prospero homeobox 1): (TS15, immunohistochemistry) PMID:31112709
- Prrx1 (paired related homeobox 1): (TS17, immunohistochemistry) PMID:11748565; (TS17, immunohistochemistry) PMID:11747080
- Prrx2 (paired related homeobox 2): (TS13, knock-in reporter) PMID:9729491
- Ptch1 (patched 1): (TS15, RNA in situ) PMID:15680353
- Rarg (retinoic acid receptor, gamma): (TS14, RNA in situ) PMID:2161730
- Rbm24 (RNA binding motif protein 24): (TS17, RNA in situ) PMID:25217815
- Sall3 (spalt like transcription factor 3): (TS12, RNA in situ) PMID:8798152; (TS16, RNA in situ) PMID:8798152
- Satb2 (special AT-rich sequence binding protein 2): (TS17, RNA in situ) PMID:16960803
- Sema3f (sema domain, immunoglobulin domain (Ig), short basic domain, secreted, (semaphorin) 3F): (TS15, RNA in situ) PMID:17443771
- Sim2 (single-minded family bHLH transcription factor 2): (TS18, RNA in situ) PMID:8561800
- Six1 (sine oculis-related homeobox 1): (TS17, RNA in situ) PMID:37183792
- Six2 (sine oculis-related homeobox 2): (TS17, RNA in situ) PMID:15634706
- Sox11 (SRY (sex determining region Y)-box 11): (TS13, RNA in situ) PMID:20596238; (TS15, RNA in situ) PMID:20596238; 1 more
- Sox12 (SRY (sex determining region Y)-box 12): (TS13, RNA in situ) PMID:20596238; (TS15, RNA in situ) PMID:20596238
- Sox13 (SRY (sex determining region Y)-box 13): (TS17, RNA in situ) PMID:26864488
- Sox17 (SRY (sex determining region Y)-box 17): (TS17, RNA in situ) PMID:26864488
- Sox18 (SRY (sex determining region Y)-box 18): (TS17, RNA in situ) PMID:26864488
- Sox4 (SRY (sex determining region Y)-box 4): (TS17, RNA in situ) PMID:26864488; (TS15, RNA in situ) PMID:20596238; 1 more
- Sox5 (SRY (sex determining region Y)-box 5): (TS17, RNA in situ) PMID:26864488
- Sox6 (SRY (sex determining region Y)-box 6): (TS17, RNA in situ) PMID:26864488
- Sox7 (SRY (sex determining region Y)-box 7): (TS17, RNA in situ) PMID:26864488
- Sox9 (SRY (sex determining region Y)-box 9): (TS17, RNA in situ) PMID:26864488; (TS15, RNA in situ) PMID:7704017
- Spry2 (sprouty RTK signaling antagonist 2): (TS16, RNA in situ) PMID:11960706
- Tbx1 (T-box 1): (TS17, knock-in reporter) PMID:11971873; (TS15, knock-in reporter) PMID:11971873; 7 more
- Tbx2 (T-box 2): (TS15, RNA in situ) PMID:8853987
- Tcf12 (transcription factor 12): (TS14, RNA in situ) PMID:15018808
- Tes (testin LIM domain protein): (TS17, RNA in situ) PMID:14516664
- Tfap2a (transcription factor AP-2, alpha): (TS13, RNA in situ) PMID:8808408
- Tgfb2 (transforming growth factor, beta 2): (TS17, RNA in situ) PMID:1373953
- Tlx1 (T cell leukemia, homeobox 1): (TS15, RNA in situ) PMID:7908826; (TS17, RNA in situ) PMID:7908826; 2 more
- Trim71 (tripartite motif-containing 71): (TS17, immunohistochemistry) PMID:20824311
- Twist1 (twist basic helix-loop-helix transcription factor 1): (TS13, RNA in situ) PMID:10079236; (TS13, RNA in situ) PMID:7547472; 1 more
- Twsg1 (twisted gastrulation BMP signaling modulator 1): (TS17, immunohistochemistry) PMID:19389368; (TS15, immunohistochemistry) PMID:19389368
- Vezf1 (vascular endothelial zinc finger 1): (TS13, RNA in situ) PMID:9986727

Further genes annotated to more specific terms (96):
- Adamts9 (ADAM metallopeptidase with thrombospondin type 1 motif 9)
- Alx3 (aristaless-like homeobox 3)
- Axin2 (axin 2)
- Bmp2 (bone morphogenetic protein 2)
- Casp3 (caspase 3)
- Cd248 (CD248 antigen, endosialin)
- Cdh6 (cadherin 6)
- Col3a1 (collagen, type III, alpha 1)
- Crabp2 (cellular retinoic acid binding protein II)
- Cux2 (cut-like homeobox 2)
- Cxcr4 (C-X-C motif chemokine receptor 4)
- Daam1 (dishevelled associated activator of morphogenesis 1)
- Daam2 (dishevelled associated activator of morphogenesis 2)
- Dkk3 (dickkopf WNT signaling pathway inhibitor 3)
- Dnaja1 (DnaJ heat shock protein family (Hsp40) member A1)
- Efna1 (ephrin A1)
- Egf (epidermal growth factor)
- Elk3 (ETS transcription factor ELK3)
- Erbb3 (erb-b2 receptor tyrosine kinase 3)
- Etl4 (enhancer trap locus 4)
- Ets1 (Ets proto-oncogene 1, transcription factor)
- Fgfr1 (fibroblast growth factor receptor 1)
- Fn1 (fibronectin 1)
- Foxc1 (forkhead box C1)
- Foxd1 (forkhead box D1)
- Foxf2 (forkhead box F2)
- Foxo1 (forkhead box O1)
- Gja1 (gap junction protein, alpha 1)
- Gli1 (GLI-Kruppel family member GLI1)
- Grk2 (G protein-coupled receptor kinase 2)
- Hand1 (heart and neural crest derivatives expressed 1)
- Hoxa3 (homeobox A3)
- Hsp90aa1 (heat shock protein 90, alpha (cytosolic), class A member 1)
- Hspa8 (heat shock protein family A (Hsp70) member 8)
- Inhba (inhibin beta-A)
- Inka1 (inka box actin regulator 1)
- Itgb5 (integrin beta 5)
- Itm2a (integral membrane protein 2A)
- Kctd11 (potassium channel tetramerisation domain containing 11)
- Lef1 (lymphoid enhancer binding factor 1)
- Lhx6 (LIM homeobox protein 6)
- Lmo4 (LIM domain only 4)
- Lrrfip2 (leucine rich repeat (in FLII) interacting protein 2)
- Maf (MAF bZIP transcription factor)
- Map3k5 (mitogen-activated protein kinase kinase kinase 5)
- Mdm2 (MDM2 proto-oncogene)
- Mecom (MDS1 and EVI1 complex locus)
- Mid1 (midline 1)
- Mid2 (midline 2)
- Mta1 (metastasis associated 1)
- Myh6 (myosin, heavy polypeptide 6, cardiac muscle, alpha)
- Mylpf (myosin light chain, phosphorylatable, fast skeletal muscle)
- Myog (myogenin)
- Nucleolin (nucleolin multifunctional protein)
- Numa1 (nuclear mitotic apparatus protein 1)
- Pax3 (paired box 3)
- Pbx1 (pre B cell leukemia homeobox 1)
- Pitx1 (paired-like homeodomain transcription factor 1)
- Plagl1 (pleiomorphic adenoma gene-like 1)
- Plod2 (procollagen lysine, 2-oxoglutarate 5-dioxygenase 2)
- Plpp3 (phospholipid phosphatase 3)
- Prdm1 (PR domain containing 1, with ZNF domain)
- Prickle1 (prickle planar cell polarity protein 1)
- Rbp1 (retinol binding protein 1, cellular)
- Rhob (ras homolog family member B)
- Rspo2 (R-spondin 2)
- Sall1 (spalt like transcription factor 1)
- Sema3a (sema domain, immunoglobulin domain (Ig), short basic domain, secreted, (semaphorin) 3A)
- Set (SET nuclear proto-oncogene)
- Sf3b4 (splicing factor 3b, subunit 4)
- Shh (sonic hedgehog signaling molecule)
- Shox2 (SHOX homeobox 2)
- Slain2 (SLAIN motif family, member 2)
- Slc19a1 (solute carrier family 19 (folate transporter), member 1)
- Smad1 (SMAD family member 1)
- Smad5 (SMAD family member 5)
- Smad9 (SMAD family member 9)
- Smarcad1 (SNF2 related chromatin remodeling ATPase with DExD box 1)
- Smo (smoothened, frizzled class receptor)
- Snai1 (snail family zinc finger 1)
- Snai2 (snail family zinc finger 2)
- Sorbs1 (sorbin and SH3 domain containing 1)
- Sox10 (SRY (sex determining region Y)-box 10)
- Spry1 (sprouty RTK signaling antagonist 1)
- Stra6 (stimulated by retinoic acid gene 6)
- Sulf1 (sulfatase 1)
- Sulf2 (sulfatase 2)
- Tbx22 (T-box 22)
- Tcf21 (transcription factor 21)
- Tfap2c (transcription factor AP-2, gamma)
- Tmsb10 (thymosin beta 10)
- Tor1aip2 (torsin A interacting protein 2)
- Traf4 (TNF receptor associated factor 4)
- Tshz1 (teashirt zinc finger family member 1)
- Wnt5a (WNT family member 5A)
- Yap1 (yes-associated protein 1)
